AHNAK
Homo sapiens, Enrichr library BioPlex 2017

Set type: proteins that physically interact with the named protein or belong to its complex
Resource: http://bioplex.hms.harvard.edu/

Genes (16):
- PCK2 (phosphoenolpyruvate carboxykinase 2, mitochondrial)
- POLH (DNA polymerase eta)
- ZNF517 (zinc finger protein 517)
- PMS1 (PMS1 homolog 1, mismatch repair system component)
- JSRP1 (junctional sarcoplasmic reticulum protein 1)
- GALK2 (galactokinase 2)
- ING2 (inhibitor of growth family member 2)
- USP14 (ubiquitin specific peptidase 14)
- RFPL2 (ret finger protein like 2)
- ALPG (alkaline phosphatase, germ cell)
- SDC1 (syndecan 1)
- GPR141 (G protein-coupled receptor 141)
- HSD17B3 (hydroxysteroid 17-beta dehydrogenase 3)
- PYCR2 (pyrroline-5-carboxylate reductase 2)
- PCDHGC3 (protocadherin gamma subfamily C, 3)
- GJB7 (gap junction protein beta 7)
